Gene list: MP_ABNORMAL_PALATE_DEVELOPMENT
Species: Mus musculus
Database: MSigDB 2026.2.Mm, Mammalian Phenotype Ontology
Description: abnormal formation of the roof of the mouth in vertebrates formed anteriorly by a bony projection of the upper jaw (hard palate) and posteriorly by the fold of connective tissue (soft palate)
Exact source: MP:0009653

Members (129):
Ap2b1, Apaf1, Arhgap29, Bmp7, Bnc2, Cask, Ccn2, Ccp110, Cdk13, Cdkn1c, Cdon, Chd7, Chrd, Chuk, Col2a1, Crk, Crkl, Csgalnact1, Dhcr7, Dhrs3, Dlg1, Dlx2, Dph1, Ednrb, Efnb1,
Esrp1, Eya1, Fgf10, Fgf18, Fgf9, Fgfr1, Fgfr2, Flna, Foxe1, Foxf2, Foxn3, Fras1, Fuz, Gab1, Gad1, Gas1, Gata3, Gli2, Golgb1, Grb2, Grhl3, Gsk3b, Gskip, Hand2, Hhat,
Hoxa2, Hyal2, Ift140, Ihh, Inpp5e, Irf6, Itgav, Itgb8, Jag2, Kcnj13, Kcnj2, Kdf1, Lhx8, Loxl3, Lrrc32, Luzp1, Memo1, Mmachc, Mn1, Mnt, Msx1, Myh10, Ncoa6, Nedd4, Ntn1,
Osr2, Pak1ip1, Pax9, Pbx1, Pdgfc, Pdgfra, Pds5a, Pds5b, Phc1, Pitx1, Pkdcc, Prdm16, Prickle1, Prrx1, Ptch1, Rere, Rfng, Ripk4, Ror2, Rspo2, Runx2, Satb2, Schip1, Sfn, Sgpl1,
Shox2, Sim2, Six2, Slc13a4, Slc32a1, Snai2, Sox11, Sox2, Sox5, Sp8, Specc1l, Tbx1, Tbx10, Tbx2, Tbx3, Tcof1, Tgfb2, Tgfb3, Tgfbr3, Tmem107, Trp63, Trps1, Tshz1, Vangl2, Vax1,
Wdr19, Wiz, Zeb1, Zfhx4
